Potato virus Y strain Chinese isolate: curated Gene Ontology annotations
Source: UniProt-GOA
Evidence codes: ISS sequence or structural similarity

host cell cytoplasm (cellular component, GO:0030430)
- P21294 (Genome polyprotein): located in, ISS
